Organism: Rattus norvegicus
Source: Gene Ontology annotations
Aspect: biological process
Evidence codes: ISO sequence orthology

Genes annotated directly (3):
- Aldh1a3 (aldehyde dehydrogenase 1 family, member A3): acts upstream of or within, ISO
- Ascl1 (achaete-scute family bHLH transcription factor 1): acts upstream of or within, ISO
- Dlx5 (distal-less homeobox 5): acts upstream of or within, ISO

GO term: olfactory pit development
The biological process whose specific outcome is the progression of the olfactory pit from an initial condition to its mature state. This process begins with the formation of the olfactory pit, which is an indentation of the olfactory placode, and ends when the pits hollows out to form the nasopharynx.
Identifier: GO:0060166
Parent terms: is a animal gross anatomical part developmental process; part of nose development
